Organism: Homo sapiens
Source: Enrichr library DisGeNET
Set type: genes associated with a disease
Resource: https://www.disgenet.org

Genes (51):
- AFG3L2 (AFG3 like matrix AAA peptidase subunit 2)
- APTX (aprataxin)
- CHMP1B (charged multivesicular body protein 1B)
- DGUOK (deoxyguanosine kinase)
- DNA2 (DNA replication helicase/nuclease 2)
- DNM2 (dynamin 2)
- FRG1 (FSHD region gene 1)
- GJB1 (gap junction protein beta 1)
- IL1A (interleukin 1 alpha)
- IL1B (interleukin 1 beta)
- LYRM7 (LYR motif containing 7)
- MAPKAP1 (MAPK associated protein 1)
- MFF (mitochondrial fission factor)
- MGME1 (mitochondrial genome maintenance exonuclease 1)
- MT-ATP8 (mitochondrially encoded ATP synthase 8)
- MT-TE (mitochondrially encoded tRNA glutamic acid)
- MT-TI (mitochondrially encoded tRNA isoleucine)
- MT-TK (mitochondrially encoded tRNA lysine)
- MT-TL1 (mitochondrially encoded tRNA leucine 1 (UUA/G))
- MT-TL2 (mitochondrially encoded tRNA leucine 2 (CUN))
- MT-TN (mitochondrially encoded tRNA asparagine)
- MT-TS1 (mitochondrially encoded tRNA serine 1 (UCN))
- MTM1 (myotubularin 1)
- OPA1 (OPA1 mitochondrial dynamin like GTPase)
- POLG (DNA polymerase gamma, catalytic subunit)
- POLG2 (DNA polymerase gamma 2, accessory subunit)
- POLRMT (RNA polymerase mitochondrial)
- PRPF6 (pre-mRNA processing factor 6)
- RNASEH1 (ribonuclease H1)
- RNR2 (RNA, ribosomal 45S cluster 2)
- RPTOR (regulatory associated protein of MTOR complex 1)
- RRM2B (ribonucleotide reductase regulatory TP53 inducible subunit M2B)
- RYR1 (ryanodine receptor 1)
- SALL4 (spalt like transcription factor 4)
- SARDH (sarcosine dehydrogenase)
- SCN4A (sodium voltage-gated channel alpha subunit 4)
- SDHB (succinate dehydrogenase complex iron sulfur subunit B)
- SDS (serine dehydratase)
- SLC19A3 (solute carrier family 19 member 3)
- SLC25A4 (solute carrier family 25 member 4)
- SLC52A3 (solute carrier family 52 member 3)
- SOD1 (superoxide dismutase 1)
- SOD2 (superoxide dismutase 2)
- SPG7 (SPG7 matrix AAA peptidase subunit, paraplegin)
- TFAM (transcription factor A, mitochondrial)
- TK2 (thymidine kinase 2)
- TNPO1 (transportin 1)
- TRI-AAT9-1 (tRNA-Ile (anticodon AAT) 9-1)
- TWNK (twinkle mtDNA helicase)
- TYMP (thymidine phosphorylase)
- TYR (tyrosinase)

Set: Chronic progressive external ophthalmoplegia
